# leukemia, childhood acute lymphoblastic

Organism: Homo sapiens
Source: Harmonizome dataset GAD Gene-Disease Associations
Set type: disease
Association: gene-disease associations curated from genetic association studies
Measurement: genetic association by data aggregation from genome-wide association and other genetic association studies

disease cluster belonging to disease group cancer (Genetic Association Database)

Genes (19):
- CYP2D6 (cytochrome P450 family 2 subfamily D member 6 (gene/pseudogene))
- GSTM1 (glutathione S-transferase mu 1)
- NAT1 (N-acetyltransferase 1)
- MLH1 (mutL homolog 1)
- XRCC1 (X-ray repair cross complementing 1)
- HLA-DRB1 (major histocompatibility complex, class II, DR beta 1)
- NQO1 (NAD(P)H quinone dehydrogenase 1)
- CYP1A1 (cytochrome P450 family 1 subfamily A member 1)
- GSTP1 (glutathione S-transferase pi 1)
- NAT2 (N-acetyltransferase 2)
- HLA-DRB4 (major histocompatibility complex, class II, DR beta 4)
- MPO (myeloperoxidase)
- CDK4 (cyclin dependent kinase 4)
- APEX1 (apurinic/apyrimidinic endodeoxyribonuclease 1)
- ERCC4 (ERCC excision repair 4, endonuclease catalytic subunit)
- MSH3 (mutS homolog 3)
- GSTT1 (glutathione S-transferase theta 1)
- CYP2E1 (cytochrome P450 family 2 subfamily E member 1)
- TPMT (thiopurine S-methyltransferase)
